ESCRT-II
Homo sapiens, HGNC gene groups

Identifier: HGNC group 1117
Parent terms: subgroup of ESCRT complexes

Members (3):
- SNF8 (SNF8 subunit of ESCRT-II)
- VPS25 (vacuolar protein sorting 25 homolog)
- VPS36 (vacuolar protein sorting 36 homolog)
